Organism: Danio rerio
Source: Alliance of Genome Resources disease annotations
Evidence codes: IEA electronic annotation

Associated genes (2):
- epas1a (endothelial PAS domain protein 1a): implicated via orthology, IEA based on EPAS1 (Hsa)
- epas1b (endothelial PAS domain protein 1b): implicated via orthology, IEA based on EPAS1 (Hsa)

Disease: familial erythrocytosis 4
A primary polycythemia that has material basis in autosomal dominant inheritance of gain-of-function mutations in the EPAS1 gene on chromosome 2p21.
Identifier: DOID:0080339
Synonyms: ECYT4; EPAS1-RELATED CONDITION
Parent terms: is a primary polycythemia
